Organism: Homo sapiens
Source: Gene Ontology annotations
Aspect: molecular function
Evidence codes: EXP inferred from experiment; IBA biological aspect of ancestor; IDA direct assay; IEA electronic annotation; IGI genetic interaction; IKR key residues; IMP mutant phenotype; ISS sequence or structural similarity; NAS non-traceable author statement; TAS traceable author statement

Genes annotated directly (54):
- ATG4B (autophagy related 4B cysteine peptidase): enables, IDA (part of autophagosome assembly; has input GABARAP; has input GABARAPL2; has input MAP1LC3C; has input MAP1LC3B) PMID:21177865; IDA (part of autophagosome assembly; has input MAP1LC3B; directly positively regulates phosphatidylethanolamine binding) PMID:21177865; TAS; IBA
- ATG4C (autophagy related 4C cysteine peptidase): enables, IDA (part of autophagosome assembly; has input GABARAPL2; has input MAP1LC3C; has input MAP1LC3B; has input MAP1LC3A) PMID:21177865; IDA (part of autophagosome assembly; has input MAP1LC3B; directly positively regulates phosphatidylethanolamine binding) PMID:21177865; IBA
- BLMH (bleomycin hydrolase): enables, TAS PMID:8639621; IEA
- CASP1 (caspase 1): enables, TAS PMID:10353249; IDA PMID:11821383; IDA (has input IL1B; part of positive regulation of interleukin-1 beta production) PMID:15030775; IDA (part of positive regulation of interleukin-18 production; part of positive regulation of inflammatory response; part of protein maturation; has input IL18) PMID:15326478; 11 more
- CASP10 (caspase 10): enables, TAS PMID:10412980; IMP PMID:11717445; IDA (has input CASP7) PMID:16916640; IDA PMID:16920334; 4 more
- CASP14 (caspase 14): enables, TAS PMID:10203698; IEA
- CASP2 (caspase 2): enables, IDA PMID:10980123; NAS PMID:11156409; IDA (has input MDM2) PMID:21726810; IDA PMID:9044836; 2 more
- CASP3 (caspase 3): enables, IMP (has input RET) PMID:10921886; TAS PMID:10942389; IDA (has input PARP1; part of protein catabolic process; part of execution phase of apoptosis) PMID:16374543; IDA PMID:16920334; 23 more
- CASP4 (caspase 4): enables, IDA PMID:16920334; IDA (part of protein maturation; part of non-canonical inflammasome complex assembly; has input GSDMD; directly positively regulates phosphatidylinositol-4,5-bisphosphate binding) PMID:26375003; IDA PMID:26375003; IDA (has input GSDMD; directly positively regulates phosphatidylinositol-4,5-bisphosphate binding) PMID:26375003; 8 more
- CASP5 (caspase 5): enables, IDA PMID:16920334; IDA (has input IL18; part of protein maturation) PMID:37993714; TAS; IEA; 1 more
- CASP6 (caspase 6): enables, IDA PMID:19133298; IMP PMID:22253444; IDA (has input RIPK1) PMID:22858542; IDA PMID:24904167; 6 more
- CASP7 (caspase 7): enables, IDA PMID:11257230; IDA (has input CLSPN; part of protein catabolic process) PMID:16123041; IDA PMID:16352606; IDA (has input PARP1; part of protein catabolic process; part of execution phase of apoptosis) PMID:16374543; 23 more
- CASP8 (caspase 8): enables, IMP (has input RIPK1) PMID:10521396; IMP PMID:11717445; IDA (has input CASP7) PMID:16916640; IDA PMID:16920334; 14 more
- CASP9 (caspase 9): enables, IDA (has input CASP7) PMID:16352606; IDA (has input CASP7) PMID:16916640; IDA PMID:16920334; IMP (occurs in obsolete epithelial cell of alveolus of lung) PMID:21980415; 5 more
- CFLAR (CASP8 and FADD like apoptosis regulator): enables, IEA; IBA
- CTSB (cathepsin B): enables, EXP PMID:12220505; TAS PMID:1645961; IDA (has input HSPG2) PMID:22952693; EXP PMID:3972105; 3 more
- CTSD (cathepsin D): enables, TAS
- CTSF (cathepsin F): enables, TAS PMID:9822672; TAS; IEA; IBA
- CTSH (cathepsin H): enables, TAS PMID:2849458; IDA PMID:6203523; IEA; IBA
- CTSK (cathepsin K): enables, IDA (has input FN1) PMID:22952693; TAS PMID:9143502; IEA; IBA
- CTSL (cathepsin L): enables, IDA (has input SERPINB13) PMID:12809493; IDA PMID:14511383; EXP PMID:18450756; IDA (has input FN1) PMID:22952693; 7 more
- CTSO (cathepsin O): enables, TAS PMID:7929457; IBA; IEA
- CTSS (cathepsin S): enables, IDA PMID:12788072; TAS PMID:1373132; IDA (has input HSPG2; has input FN1) PMID:22952693; IDA PMID:8612130; 3 more
- CTSV (cathepsin V): enables, TAS PMID:9563472; TAS; IBA; IEA
- ESPL1 (extra spindle pole bodies like 1, separase): enables, IEA; IBA
- LGMN (legumain): enables, IDA (has input AGAP2; part of response to acidic pH; has input LGMN; part of response to acidic pH) PMID:18374643; TAS (occurs in lysosome; has input MMP2; has input CTSH; has input CTSB; has input CTSL) PMID:18377911; IDA (has input TARDBP; occurs in brain) PMID:22718532; EXP PMID:23776206; 13 more
- MALT1 (MALT1 paracaspase): enables, NAS PMID:11090634; IEA
- PDIA3 (protein disulfide isomerase family A member 3): enables, TAS PMID:9399589
- RCE1: enables, TAS
- SFRP1 (secreted frizzled related protein 1): enables, IMP PMID:14581477
- TINAG (tubulointerstitial nephritis antigen): enables, TAS PMID:10652240
- UCHL1 (ubiquitin C-terminal hydrolase L1): enables, IDA PMID:8639624
- USP1 (ubiquitin specific peptidase 1): enables, TAS PMID:9827704; IEA
- USP10 (ubiquitin specific peptidase 10): enables, IMP PMID:21962518
- USP11 (ubiquitin specific peptidase 11): enables, IDA (has input E2F1; part of protein K63-linked deubiquitination) PMID:28992046; TAS PMID:9827704
- USP12 (ubiquitin specific peptidase 12): enables, IMP PMID:19075014
- USP13 (ubiquitin specific peptidase 13): enables, IMP PMID:21811243; TAS PMID:9827704; IEA
- USP14 (ubiquitin specific peptidase 14): enables, TAS PMID:9827704
- USP15 (ubiquitin specific peptidase 15): enables, IMP PMID:21947082; IMP PMID:22344298; TAS PMID:9827704
- USP16 (ubiquitin specific peptidase 16): enables, IMP PMID:17914355; TAS PMID:9827704; IEA
- USP2 (ubiquitin specific peptidase 2): enables, TAS PMID:9827704
- USP20 (ubiquitin specific peptidase 20): enables, IMP PMID:19424180; IEA
- USP27X (ubiquitin specific peptidase 27 X-linked): enables, IDA (has input CGAS) PMID:31534008; IDA (has input RIGI; part of protein K63-linked deubiquitination; negatively regulates antiviral innate immune response) PMID:32027733
- USP29 (ubiquitin specific peptidase 29): enables, ISS
- USP30 (ubiquitin specific peptidase 30): enables, IMP PMID:24896179
- USP33 (ubiquitin specific peptidase 33): enables, IMP PMID:19363159; IMP PMID:19424180; IMP PMID:23486064; IEA
- USP34 (ubiquitin specific peptidase 34): enables, IMP PMID:21383061
- USP37 (ubiquitin specific peptidase 37): enables, IDA PMID:21596315
- USP49 (ubiquitin specific peptidase 49): enables, IMP PMID:23824326
- USP5 (ubiquitin specific peptidase 5): enables, TAS PMID:7578059; IEA
- USP6 (ubiquitin specific peptidase 6): enables, TAS PMID:9827704
- USP7 (ubiquitin specific peptidase 7): enables, IMP PMID:21745816; TAS PMID:9827704
- USP8 (ubiquitin specific peptidase 8): enables, TAS PMID:9827704
- USP9X (ubiquitin specific peptidase 9 X-linked): enables, TAS PMID:9827704; ISS

Genes annotated directly: enables, IBA (7):
CTSW, CAPN7, CTSZ, CTSC, ATG4D, ATG4A, CASP12

Genes annotated directly: enables, IEA (5):
- CARD16 (caspase recruitment domain family member 16)
- CARD17P (caspase recruitment domain family member 17, pseudogene)
- CARD18 (caspase recruitment domain family member 18)
- PIGK (phosphatidylinositol glycan anchor biosynthesis class K)
- USP48 (ubiquitin specific peptidase 48)

Shown not to apply (1):
- CASP12 : enables, IKR PMID:12054529

Complexes and other annotated entities (14):
- Caspase-6 complex: enables, IDA PMID:10205159
- Caspase-3 complex: enables, IDA PMID:9671712
- NLRP3 inflammasome: enables, IDA PMID:29255148
- NLRP1 inflammasome: enables, IDA PMID:17349957
- Caspase-7 complex: enables, IDA PMID:11701129
- Caspase-1 complex: enables, IDA PMID:7721861
- Caspase-8 complex: enables, NAS PMID:12620240
- Caspase-9 complex: enables, IDA PMID:16630894
- Apoptosome: enables, IDA PMID:10206961
- Caspase-2 PIDDosome: enables, IDA PMID:15073321
- NLRC4 inflammasome: enables, NAS PMID:21918512
- Pyrin inflammasome: enables, IDA PMID:16037825
- Caspase-2 complex: enables, IDA PMID:11832478
- AIM2 inflammasome: enables, IDA PMID:24630722

Further genes annotated to more specific terms (21):
- ADGB (androglobin)
- CAPN1 (calpain 1)
- CAPN10 (calpain 10)
- CAPN11 (calpain 11)
- CAPN12 (calpain 12)
- CAPN13 (calpain 13)
- CAPN14 (calpain 14)
- CAPN15 (calpain 15)
- CAPN2 (calpain 2)
- CAPN3 (calpain 3)
- CAPN5 (calpain 5)
- CAPN6 (calpain 6)
- CAPN8 (calpain 8)
- CAPN9 (calpain 9)
- CAPNS1 (calpain small subunit 1)
- CAPNS2 (calpain small subunit 2)
- SENP1 (SUMO specific peptidase 1)
- SENP2 (SUMO specific peptidase 2)
- SENP5 (SUMO specific peptidase 5)
- SENP6 (SUMO specific peptidase 6)
- SENP7 (SUMO specific peptidase 7)

GO term: cysteine-type endopeptidase activity
Catalysis of the hydrolysis of internal, alpha-peptide bonds in a polypeptide chain by a mechanism in which the sulfhydryl group of a cysteine residue at the active center acts as a nucleophile.
Identifier: GO:0004197
Synonyms: thiol endopeptidase activity
Parent terms: is a endopeptidase activity; is a cysteine-type peptidase activity
Child terms with annotated genes: GPI-anchor transamidase activity (1); calcium-dependent cysteine-type endopeptidase activity (17); ubiquitin-like protein-specific endopeptidase activity (5)
